ZNF692 (zinc finger protein 692)
Homo sapiens, ChEA3 tissue library, upper GI

Content: genes co-expressed with the factor in samples of this tissue

Co-expressed genes (300):
PMCHL2, AC145141.1, LLNLF-173C4.2, UBXN4, FOXB2, FFAR3, DND1P1, CPN1, AL365181.1, RP11-83M16.3, ZNF282, PSD, RP11-486M3.3, VTN, TYRP1, TUT1, CTD-2651C21.3, ZDHHC5, HMGN2P4, ALKBH8, HMGB1P20, MAPK8, YIPF7, RPL21P108, CYP2C9,
QPCT, RPS26P47, HNRNPA1P41, ACOT8, CDRT4, NHLRC1, NOXO1, NAA16, RP1-121G13.3, RP11-555K12.2, LRRC9, CXADR, RPS15AP6, RPL35AP3, CFC1, NAGS, ANKRD34B, FOXQ1, NTM, CDC14A, HADH, RP11-301M17.1, PHF5A, TTC1, H2BC16P,
CCDC154, TUBD1, PFKL, PDLIM4, IFT74, SNX17, RPS26P3, BTLA, SGCZ, ABCA7, SIN3B, ARHGAP27, NCR1, CLEC4GP1, ATP6V0E2, RP11-448G4.2, PHF20, CLCN2, SVIP, SLC68A2P, DNPEP, MTCO2P19, DSCAML1, ROBO3, POLR3K,
CMAHP, TGM5, ASS1P2, LRATD1, RP11-162A23.5, FH, KLHL32, RP11-211A18.2, YDJC, PIP5K1B, TERF1P4, SLC39A9, PROX1, PTGS2, BRAT1, TMX2, RP5-994D16.12, GHRL, TEX35, CDK4P1, PIK3R2, FGF14, SLC29A2, GUCY1B2, SASH1,
CCDC183, TMEM74B, HOOK2, HMGN2, RP11-15K19.2, TIMCC, RP11-611L7.2, FBXL6, MST1L, REXO1, SLC38A4, MYL12AP1, MST1P2, GSTT2B, ENOSF1, RABEP2, CDC25C, PPID, RP1-228H13.1, CBLC, WHRN, CNIH2, ACAD8, CTA-963H5.5, MASTL,
MMRN1, ANAPC7, DDIAS, RP11-390K5.1, CTD-2651B20.5, MEIOB, OVGP1, RP1-217P22.2, RP11-309L24.4, DUSP22, ACADVL, TLK1, IL2RB, RGL3, RLIMP1, HNRNPA1P23, LPXN, BRF2, RP11-157F20.1, RPL21P135, UQCRC1, C1D, ZNF648, CDK5RAP2, POTEJ,
SEPTIN5, RP11-294O2.1, XRCC4, RPS4XP16, TEDDM1, AFG2A, CISD3, NPDC1, PNKP, CHRNB2, KRT16P6, PRKD3, DYNLT2, HSF4, OSBPL9, FAM193A, CDK5R2, TTF2, UIMC1, TOLLIP, NUP62, WASF2, DAP, ACP6, SMIM10,
MLXIPL, ZNF446, STK11, ST20-MTHFS, SDHAP2, RNF34, CPSF1, TBC1D3G, GBA1LP, BRF1, PLXNB1, TAF4B, FAM89B, RP11-146N23.1, MESD, SCO2, CYP4V2, PHGR1, EXOC7, COPS7A, CPT2, URB1, RP11-296A18.5, NAT9, LCE3D,
TIGD2, FHIP1B, SUCLG1, PSMC5, RCAN2, ZNF276, PRRX1, ESS2, RAC3, TARBP2, SCNN1B, AC016712.2, RP5-1187M17.10, RP3-509L4.3, ITPKC, PLEKHG6, RDH16, PLEKHN1, KRT43P, MYO1D, RTTN, ATP6V1G1P7, MTND1P22, BABAM1, KCND1,
ZNF266, INO80D, RNF135, TLE6, CCT6A3P, KIFC2, FAHD2B, F8A1, AUP1, CA8, TMEM259, RP11-438J1.1, DHDDS, ATF4, ST3GAL4, GRIA3, DDX18, SOS1, GLYCTK, PRKCQ, SEL1L2, CALY, ADA, ABCA5, ARHGAP17,
HEATR5B, PREP, MAPK6P2, FOXN4, IPO5, NRIP2, CLASRP, RAPGEFL1, WIF1, ALPL, CDC50B, CNIH4, ODAD3, AC104451.2, POM121C, AGAP3, TNFRSF14, RP3-449O17.1, KRTAP3-2, AGAP6, ASPNAT, VPS37D, STXBP5L, REC8, LGALS7B,
CRACDL, ZNF433, GGT7, IDH2, PAK2, CATSPERE, CDC42BPG, CCNA2, ING2, MAB21L4, FGF9, EPS8L1, RP11-26H16.1, RP5-1065J22.2, PDE8A, CTRB1, TMEM131, MTIF2, TMEM200A, PKD1P6, SDK1, SERPINB6, MFNG, AC016909.2, ITPA
